Corneal Dystrophy, Fuchs' Endothelial, 1
Homo sapiens, Rat Genome Database disease ontology annotations

Identifier: DOID:9000137
Synonyms: Corneal Dystrophy, Fuchs Endothelial 1; Corneal Dystrophy, Fuchs Endothelial, Early-Onset; Dystrophia epithelialis corneae; FECD1; Fuchs' dystrophy
Parent terms: is a Fuchs' endothelial dystrophy
Evidence codes: EXP inferred from experiment; IAGP association of genotype and phenotype

Genes annotated directly (1):
- COL8A2 (collagen type VIII alpha 2 chain): EXP from CTD; IAGP from ClinVar; IAGP from OMIM; 1 more
